Organism: Homo sapiens
Source: Enrichr library Reactome 2022
Set type: genes taking part in a curated pathway
Resource: https://reactome.org/download-data

Genes (13):
FADS2, ELOVL3, SYCP2, ELOVL2, ACSL1, HSD17B4, ELOVL1, MUSK, ACAA1, ELOVL5, ABCD1, ACOT8, ACOX1

Gene list: Alpha-Linolenic (Omega3) And Linoleic (Omega6) Acid Metabolism R-HSA-2046104
